Organism: Mus musculus
Source: Gene Ontology annotations
Aspect: molecular function
Evidence codes: IDA direct assay; IEA electronic annotation; ISO sequence orthology

Genes annotated directly (1):
- Aadac (arylacetamide deacetylase): enables, IDA PMID:37002641; IEA; ISO

GO term: arylalkyl acylamidase activity
Catalysis of the reaction: H2O + N-acetylarylalkylamine = acetate + arylalkylamine.
Identifier: GO:0047416
Parent terms: is a hydrolase activity, acting on carbon-nitrogen (but not peptide) bonds, in linear amides
